Bacillus phage M2: curated Gene Ontology annotations
Source: UniProt-GOA
Evidence codes: ISS sequence or structural similarity

DNA polymerase activity (molecular function, GO:0034061)
- G (DNA polymerase): enables, ISS
